Organism: Homo sapiens
Source: Enrichr library DisGeNET
Set type: genes associated with a disease
Resource: https://www.disgenet.org

Genes (10):
- SBK1 (SH3 domain binding kinase 1)
- LCT (lactase)
- GLB1 (galactosidase beta 1)
- TMBIM4 (transmembrane BAX inhibitor motif containing 4)
- MCM6 (minichromosome maintenance complex component 6)
- SLC22A1 (solute carrier family 22 member 1)
- LNPK (lunapark, ER junction formation factor)
- NUSAP1 (nucleolar and spindle associated protein 1)
- POU2F1 (POU class 2 homeobox 1)
- CFTR (CF transmembrane conductance regulator)

Gene set: LACTASE PERSISTENCE
